GO term: detection of stimulus involved in sensory perception
Species: Gallus gallus
Database: Gene Ontology annotations
Description: The series of events involved in sensory perception in which a sensory stimulus is received and converted into a molecular signal.
Identifier: GO:0050906
Synonyms: sensory detection of stimulus; sensory perception, sensory transduction of stimulus; sensory perception, stimulus detection; sensory transduction
Parent terms: is a detection of stimulus; part of sensory perception
Child terms with annotated genes: detection of chemical stimulus involved in sensory perception (243); detection of temperature stimulus involved in sensory perception (6); detection of light stimulus involved in sensory perception (10); detection of mechanical stimulus involved in sensory perception (13)
Aspect: biological process
Evidence codes: IEA electronic annotation

Genes annotated directly (2):
- PPEF2 (protein phosphatase with EF-hand domain 2): involved in, IEA
- PPEF1 (protein phosphatase with EF-hand domain 1): involved in, IEA

Further genes annotated to more specific terms (269):
LOC121112398, A0A8V0X2H5, TAS1R3, A0A8V0XAP7, LOC428119, A0A8V0XCM9, A0A8V0XCE0, LOC121106487, A0A8V0X4Y6, TMC2, OR52B2, LOC121112761, A0A8V0X9M2, A0A8V0XAA0, LOC121107933, A0A8V0X4Z3, A0A8V0XDJ3, LOC769317, A0A8V0XBN6, EPHB1, LOC121107996, LOC121108709, A0A8V0XEE9, LOC100858457, A0A8V0X582,
A0A8V0XAT6, LOC112533538, A0A8V0XCZ3, OR4S2, A0A8V0X3E5, A0A8V0X770, A0A8V0X9I8, LOC101750836, LOC395944, A0A8V0X8L7, A0A8V0XCA4, TRPV1, COR9, A0A8V0XBT8, A0A8V0X261, ANO1, LOC121108048, OR52R1, LOC100857541, OLFR6, A0A8V0X2M6, SLC24A4, A0A8V0XBJ7, OR51M1, LOC121107780,
LOC121107948, TAS2R40, A0A8V0X869, A0A8V0X8D1, LOC121112323, LOC101748538, LOC121112730, A0A8V0X847, A0A8V0X8I1, COR2, A0A8V0XBQ6, A0A8V0X5P0, A0A8V0X303, LOC121112380, A0A8V0XB75, A0A8V0XAA7, LOC112530854, OR5AS1, RTP2, A0A8V0XBD8, LOC428816, GNAT3, A0A8V0XAQ8, A0A8V1AG29, A0A8V0XC99,
A0A8V0X312, LOC107049210, LOC112530804, A0A8V0XB25, A0A8V0X5E3, A0A8V0X7A2, LOC121112379, LOC121107978, A0A8V0XFA8, A0A8V0XAF5, A0A8V0X2C2, FFAR4, A0A8V0X5W8, A0A8V0XEE3, LOC121107965, A0A8V0X4W0, A0A8V0X3H0, LOC121112396, LOC101747503, A0A8V0XAB8, A0A8V0X3A8, A0A1L1RLD5, A0A8V0XCI2, A0A8V0X3J4, A0A8V0X282,
A0A8V0XC75, LOC121108026, LOC112530888, RPE65, LOC107049066, LOC429798, WHRN, A0A8V0XAS7, A0A8V0XBG0, A0A8V0X949, COR8, TRPA1, LOC107049037, LOC112530840, A0A8V0X6W6, LOC121107983, LOC107053361, A0A8V0XB02, A0A8V0X6M6, LOC121112771, A0A8V0XBP1, LOC121108003, A0A8V0X0K4, A0A8V0XBN1, PKD2L1,
LOC419080, LOC112530880, A0A8V0XAE9, A0A8V0X9B9, TAS2R7, OR8U1, A0A8V0XBE3, A0A8V0X3U3, A0A8V0X809, A0A8V0X0L0, LOC121108017, TMEM120A, LOC121107931, LOC121112765, LOC112530829, A0A8V0XCS6, A0A8V0XEL1, A0A8V0X4V3, A0A8V0X5V2, LOC121112410, A0A8V0X3J1, A0A8V0X6V2, LOC121112377, LOC121107999, A0A8V0X6A6,
A0A8V0X2T0, OR9Q1, A0A8V0ZIJ3, A0A8V0WZT1, A0A8V0X5J0, A0A8V0X9Y0, A0A8V0XJH9, CEP250, A0A8V0XAD4, OR10A7, A0A8V0XCQ7, KCNQ1, A0A8V0YMA3, GUCY2D, OLFR3A, COR1, LOC101751605, LOC121108000, A0A8V0XDM0, A0A8V0X203, CCDC66, PTPRQ, LOC121107989, CHRNA10, LOC107056251,
A0A8V0X8S2, LOC121108014, A0A8V0X3C6, OR52L1, RGS9BP, A0A8V0XAB7, A0A8V0X979, A0A8V0XFX9, A0A8V0X5R0, A0A8V0X5S6, LOC121112367, A0A8V0X403, A0A8V0XCX6, KIT, LOC121112390, A0A8V0X2A0, A0A8V0XIY4, A0A8V0X9R0, LOC417291, GNAT2, LOC768958, A0A8V0X595, A0A8V0XAK9, A0A8V0X4Z5, TAS1R1,
A0A8V0XAZ1, A0A8V0XF47, OR52B2L, A0A8V0X875, A0A8V0XCG6, A0A8V0X7W4, A0A8V0XG61, A0A8V0X9S8, LOC121112382, SCRN3, A0A8V0X887, A0A8V0XCH8, LOC121106936, LOC121108045, LOC121107666, A0A8V0X5S2, A0A8V0XDG1, LOC121112401, OR14J1L67, A0A8V0XB84, A0A8V0X726, A0A8V0XAH7, TMEM87B, LOC100858353, A0A8V0X2F5,
LOC427948, LOC121112397, A0A8V0X2Q0, A0A8V0X516, LOC107056257, A0A8V0XD31, A0A8V0XEG9, LOC121107979, OR5AP2, A0A8V0X0S9, A0A8V0ZZG3, A0A8V0XC86, A0A8V0XC55, LOC112533554, LOC429721, A0A8V0XDH8, OR5I1, A0A8V0X961, LOC121108021, A0A8V0X8J4, A0A8V0XEU6, A0A8V0X661, CACNA1F, A0A8V0X6V7, A0A8V0X0G8,
A0A8V0X8F7, LOC121108041, GPR148, A0A8V0X226, LHFPL5, A0A8V0X7R5, A0A8V0X659, TMC1, A0A8V0XDP5, LOC124416961, A0A8V0X554, TULP1, A0A8V0XCU4, A0A8V0X3I9, KCNA1, OR1052, MMP24, A0A8V0XB13, A0A8V0XDY8
